Organism: Mus musculus (genes given as human orthologs)
Source: Harmonizome dataset MPO Gene-Phenotype Associations
Set type: phenotype
Association: gene-phenotype associations from phenotyping studies of knockout mice
Measurement: association by various assays depending on phenotype

Genes (48):
ABCA12, ABCA3, ABCA5, ACE2, ADIPOQ, BCAR1, CBS, CCN3, CLEC1B, CXCR4, DNM1L, EPAS1, EPHA3, GBE1, GYS1, HEY2, JUN, KIFAP3, LDB3, LIF, LPL, LRP5, MORF4L1, NDP, NF1,
NOS3, PDLIM7, PECAM1, PHOX2B, PIK3CA, PIKFYVE, PLG, PNPLA2, PROS1, PTGER4, PTGIS, RUNX2, SERPINC1, SETD2, SHC1, SLC14A2, SLIT3, SOS1, SPTA1, TFAP2B, TH, TMEM38B, TSPAN12

Set: vasculature congestion
obstruction of the normal flux of blood within the blood vessel network (Mammalian Phenotype Ontology, MP_0000255)
Link: http://www.informatics.jax.org/searches/Phat.cgi?id=MP:0000255
